Disease: anterior segment dysgenesis
Species: Saccharomyces cerevisiae S288C
Database: Alliance of Genome Resources disease annotations
Description: An eye disease that is characterized by iris hypoplasia, an enlarged or reduced corneal diameter, corneal vascularization and opacity, posterior embryotoxon, corectopia, polycoria, an abnormal iridocorneal angle, ectopia lentis, and anterior synechiae between the iris and posterior corneal surface and is located in the anterior segment of the eye.
Identifier: DOID:0060648
Synonyms: anterior segment anomalies; anterior segment developmental anomaly; anterior segment mesenchymal dysgenesis; anterior segment ocular dysgenesis; ASMD; ASOD
Parent terms: is a monogenic disease; is a sclerocornea; is a syndrome; is a iris disease; is a Eye Abnormalities
Child terms with annotated genes: anterior segment dysgenesis 1 (1); anterior segment dysgenesis 2 (1); anterior segment dysgenesis 3 (1)
Evidence codes: IEA electronic annotation

Associated genes (2):
- FKH1 (forkhead family transcription factor FKH1): implicated via orthology, IEA based on FOXE3 (Hsa)
- YHP1 (Yhp1p): implicated via orthology, IEA based on PITX3 (Hsa)
